Organism: Drosophila melanogaster
Source: Gene Ontology annotations
Aspect: molecular function
Evidence codes: IBA biological aspect of ancestor; IDA direct assay; IEA electronic annotation; IMP mutant phenotype; ISM sequence model; ISS sequence or structural similarity; NAS non-traceable author statement; TAS traceable author statement

Genes annotated directly (55):
- shg (shotgun): enables, IDA PMID:17113384; IEA
- Cad74A (Cadherin 74A): enables, IDA PMID:17113384; IEA
- Clic (Chloride intracellular channel): enables, IDA PMID:17985355
- grass (Gram-positive Specific Serine protease): enables, IDA PMID:21310954
- Mctp (Multiple C2 domain and transmembrane region protein): enables, IDA PMID:28485711; IBA; IEA; ISS PMID:15528213
- Tctp (Translationally controlled tumor protein): enables, ISS; IBA
- smp-30 (Senescence marker protein-30): enables, ISS PMID:10817837
- qua (quail): enables, ISS PMID:8044841
- ft (fat): enables, IDA PMID:15240556; IEA
- CG32812 (uncharacterized protein): enables, IEA; IBA; ISS PMID:18200528
- Miro (Mitochondrial Rho): enables, IDA PMID:24071720; IEA
- Cad88C (Cadherin 88C): enables, IEA; ISM PMID:11162110
- Stim (Stromal interaction molecule): enables, IDA PMID:15866891; IBA
- Amy-p (Amylase proximal): enables, TAS PMID:11156987; IDA PMID:37513201
- Frq1 (Frequenin 1): enables, IDA PMID:8101711; IEA; IBA
- Calx (Na/Ca-exchange protein): enables, IDA PMID:22000518
- fliI (flightless I): enables, ISS PMID:8248259
- Dref (DNA replication-related element factor): enables, ISS
- CG17271 (uncharacterized protein): enables, IEA; ISM
- aralar1 (aralar1): enables, IEA; ISS
- RpLP0 (Ribosomal protein LP0): enables, IDA PMID:8932386
- Syt1 (Synaptotagmin 1): enables, IDA PMID:22279210; ISS PMID:7971978
- NUCB1 (Nucleobindin 1): enables, IBA; IEA
- CadN2 (Cadherin-N2): enables, IEA; ISM PMID:11162110
- CG17698 (uncharacterized protein): enables, ISS
- scramb1 (scramblase 1): enables, ISM PMID:38878170
- Cad89D (Cadherin 89D): enables, IEA; ISM PMID:11162110
- MICU1: enables, IEA; ISS; IBA
- Nca (Neurocalcin): enables, IDA PMID:7989365; IEA; IBA
- ds (dachsous): enables, IDA PMID:15240556; IEA
- CadN (Cadherin-N): enables, IDA PMID:22171007; IEA; IBA
- CanB (Calcineurin B): enables, IEA; ISS PMID:1331060
- Cad99C (Cadherin 99C): enables, IEA; ISM PMID:11162110
- Frq2 (Frequenin 2): enables, IDA PMID:25074811; IDA PMID:28119500; IEA; IBA
- Cbp53E (Calbindin 53E): enables, TAS PMID:12765677; IEA; IBA
- Cals (Calsyntenin): enables, IEA; ISM PMID:11162110
- Ret (Ret oncogene): enables, ISS PMID:11445581
- CalpA (Calpain-A): enables, NAS PMID:10446155; IEA
- Cadps (Calcium-dependent secretion activator): enables, ISS
- Cad87A (Cadherin 87A): enables, IEA; ISM PMID:11162110
- CanB2 (Calcineurin B2): enables, IEA; ISS PMID:8921860
- Amy-d (Amylase distal): enables, TAS PMID:11156987
- Cad96Cb (Cadherin 96Cb): enables, IEA; ISM PMID:11162110
- Nrg (Neuroglian): enables, IDA PMID:7989365
- kug (kugelei): enables, IEA; ISM PMID:11162110
- Eip63F-1 (Ecdysone-induced protein 63F 1): enables, IDA PMID:7671827; IEA; IBA
- CalpB (Calpain-B): enables, NAS PMID:10446155; NAS PMID:14614768; IEA
- Acam (Androcam): enables, IEA; IBA; ISS PMID:10842068
- CG9297 (uncharacterized protein): enables, ISS PMID:39093699
- rho-4 (rhomboid-4): enables, IDA PMID:25970241; IEA
- Esyt2 (Extended synaptotagmin-like protein 2): enables, IMP PMID:28882990; IBA
- up (upheld): enables, IDA PMID:9635282
- Cam (Calmodulin): enables, IDA PMID:15178316; IEA; IBA
- Cad86C (Cadherin 86C): enables, IEA; ISM PMID:11162110
- Crys (Crystallin): enables, IDA PMID:1400628

Genes annotated directly: enables, IEA (103):
Edem1, CG33098, stan, unc-13, LpR2, dpy, AnxB11, LPCAT, Cow, CG31345, Zasp52, Cbl, Letm1, Scgalpha, Dap160, Gnptab, slow, Ndg, sli, Gpo2, alpha-Man-Ia, SP2353, magu, brv3, Duox,
tok, LpR1, CG11309, CG5276, CG11041, Gpo1, Dgk, Cad96Ca, alpha-Man-Ic, frac, GXIVsPLA2, yl, Usp32, brv2, pwn, brv1, Eps-15, CalpC, Ser, cue, CG14507, Tsp, SCaMC, GCS2beta, Fkbp14,
Delta, Lrp4, CG10841, Scp2, AnxB9, uif, norpA, Tbc1d8-9, Naam, alpha-Spec, CG31999, Fim, Mlc1, Mlc-c, stet, CG6426, Edem2, tld, Mlc2, Cubn2, Past1, cac, CG9406, Cubn, CG10126,
CG12817, N, sqh, shot, Creld, CG17593, mgl, Pef, LRP1, TpnC4, CG32373, Reps, alpha-Man-Ib, rdgC, crb, eys, CG4733, Alg-2, Dg, Plc21C, AnxB10, Megf8, Actn, CBP, wry,
para, Nox, CG33978

Genes annotated directly: enables, IBA (4):
CG3565, CG6454, hh, Itpr

Genes annotated directly: enables, IEA; IBA (41):
Cnx14D, CG17272, CG31650, CG13526, CG15177, Cib2, CG17493, CG1924, SPARC, CG11638, Scp1, CG4704, Cnx99A, CG5024, CG13898, TpnC47D, TpnC25D, CG32237, TpnC41C, CG31960, CG44422, CG5890, azot, d-cup, elm,
CG14362, CG17770, CG7646, Swip-1, CG30378, sunz, CG13705, myd, CG2256, MICU3, CG14861, sowi, TpnC73F, Calr, CG31802, scf

Complexes and other annotated entities (1):
- Mitochondrial calcium uniporter complex: enables, NAS PMID:31042479

GO term: calcium ion binding
Binding to a calcium ion (Ca2+).
Identifier: GO:0005509
Parent terms: is a metal ion binding
